# acquired metabolic disease

Organism: Danio rerio
Source: Alliance of Genome Resources disease annotations
Further genes annotated only to more specific terms: 1088
Evidence codes: IEA electronic annotation

A disease of metabolism that has material basis in enzyme deficiency or accumulation of enzymes or toxins which interfere with normal function due to an endocrine organ disease, organ malfunction, inadequate intake, dietary deficiency, or malabsorption.

Associated genes (4):
- igf2bp2b (insulin like growth factor 2 mRNA binding protein 2b): implicated via orthology, IEA based on Imp (Dme)
- pnpla3 (patatin-like phospholipase domain containing 3): implicated via orthology, IEA based on bmm (Dme)
- igf2bp1 (insulin like growth factor 2 mRNA binding protein 1): implicated via orthology, IEA based on Imp (Dme)
- igf2bp3 (insulin like growth factor 2 mRNA binding protein 3): implicated via orthology, IEA based on Imp (Dme)

Identifier: DOID:0060158
Parent terms: is a disease of metabolism
Child terms with annotated genes: mineral metabolism disease (215); metabolic acidosis (34); hyperprolactinemia (15); hyperuricemia (27); nutrition disease (749); Reperfusion Injury (244); carotenemia (2)
